Organism: Homo sapiens
Source: GTRD 20.06 (part 1 of 7)
Method: at least one ChIP-seq meta-cluster of the factor in the promoter, -1000 to +100 bp from the transcription start site

Bound genes (19699):
SYPL1, ENSG00000279713, PEX2, LPCAT4, ZSCAN10, DMD, ENSG00000271880, PMPCA, GPR180, SNORD55, ENSG00000275069, CSNK1A1P1, ZFX, TNIK, ENSG00000279845, GABBR1, ENSG00000234548, SNORD1A, CYP51A1-AS1, CHD6, GATD1, NEMF, H3C8, CHRM1-AS1, MANEA,
KDM2A, CYP46A1, FAM66C, AC009812.1, DANT2, CLDN14-AS1, GIPC1, AC142472.1, H3C12, RXFP4, UFSP1, SPSB4, REXO1, RAB21, UBE2S, ROPN1L, ADAMTSL4, NEK8, GOLGA7B, RNASEK, MTFMT, SEC62, TSPAN7, LINC02709, ACAP3,
NIPA2, DENND3-AS1, DHX37, MX1, NUDCD2, ENSG00000274605, B4GALT3, CCNJ, SDHAP2, UGP2, RPL21P20, LETM1, FOSB, GNG2, ENSG00000270427, EIF2AK1, RPL31, ANKRD36B, AC008115.1, PRPF39, LOC105374655, CENPS-CORT, ENSG00000254635, BICRAL, RTN1,
SNORD86, WHSC1L2P, AC110769.2, QARS1, CBY1, ENSG00000277916, SMIM2-AS1, IMPA1, ZNF639, PHGDH, ZCCHC4, AC109322.1, ENSG00000180385, ARMCX3, MIR4769, LOC105369187, RPL12, NCAPH2, SSTR2, H2BC21, IRF8, NANOS3, GOT2, SCUBE1, APPL1,
SLC23A2, NUDCD3, AC090617.1, AC093904.1, MED17, CEMIP2, CCDC34, ENSG00000258186, CSKMT, RET, CBFA2T3, TAF9, PYCARD-AS1, AC055822.1, H4C4, AC009118.2, MDFIC, EGR1, MIR194-2HG, WDFY1, ELK3, MEIS2, ZNF75D, ENSG00000235237, HABP4,
SUZ12, RHOD, CYP4F11, RALGPS2, ELL2, EPC1-AS1, IL4R, RASSF1-AS1, OAS1, COMMD6, HMG20B, ACAT2, PHYHIP, NORAD, ENSG00000235113, CEP250, NLRP14, ZNF778-DT, PPA1, KCTD14, ZNF589, AC011477.2, TRAPPC5, ABCA15P, FBXO48,
TMEM143, RBM15B, FRG1-DT, AC068987.2, AC010997.3, PRMT7, SELENOS, PIAS2, HSPB6, THAP5, RSPH1-DT, EIF1AD, GGA2, OOEP, RRP36, ENSG00000221990, DHCR7-DT, NCAPG2, LOC124906343, ENSG00000244879, PRICKLE3, ARID5B, ARHGAP15, SYVN1, TCEANC,
MARCHF4, SLC5A2, ZNF76, SLC35E1, PROSER2-AS1, FASTKD1, TMEM237, NDNF, EPHA5, AKR1A1, SLC35H1, ST6GAL1, NDFIP1, TSPOAP1, ENSG00000247373, ZNF501, IQANK1, ZMYM2, RAG1, ORC4, ENSG00000230731, ACP6, GOLPH3, CASP9, SCYL1,
LINC00408, ECHDC1, AP001033.2, SNHG11, AC007029.1, CIRBP, RRP12, ENSG00000260082, FAM90A1, CLDN23, TMEM52, ENSG00000241456, APC2, XPA, CD274, MLH3, SNX19, IFT25, MCF2L, RNU6-92P, IGLV4-69, ENSG00000260924, ITGB8, TMED5, UBXN6,
CDV3, ENSG00000229989, AC105020.6, RAD51D, KLHL11, AC084082.1, SKIL, LOC124904686, GART, TXN2, SRC, ACAD11, AHSA1, SURF2, NAA38, RNU6-189P, ENSG00000232063, AC242426.3, STT3A-AS1, FBXO22, FGD1, TAS1R1, GNG5, RNVU1-4, ENSG00000282827,
ARID1B, AL451127.1, PPIC, EVI2B, ENSG00000267148, ENSG00000251670, LINC02817, H1-5, MIR6797, SAXO2, BHLHE41, SNX8, CALR, RDH11, EOLA1, MET, ZSCAN5A, MIR153-1, TPI1P2, ATIC, MAN2B2, RER1, MANF, AC005618.1, NCBP2AS2,
HELZ2, LOC102723413, DDOST, MAD2L2, STAP1, ZNF595, CYB5R1, RNU1-70P, ZNF365, DVL1, COL12A1, MELTF, ENSG00000256164, ELMO1, PTK6, RPH3A, HAPSTR1, FIBP, RPL19, LSM5, PPA2, PEDS1, NMRAL1, SPAG7, ARHGEF25,
ENSG00000267517, COMMD3-BMI1, AL390860.1, UPK2, TRMO, TRIM14, ENO2, ONECUT1, LOC105372187, PSPN, C2CD4A, CCND1, PMAIP1, GNAI2, LIPH, PEBP1, LASP1, ENSG00000263731, RNU5E-3P, MFAP3, RWDD4, ZNF324B, ANXA8L1, ZNF212, PPWD1,
B3GNT9, MAP3K8, SMG7-AS1, SLC39A9, IRX3, CACNA1D, ENSG00000242337, ENSG00000248925, MYO1G, PI4KB, FAM120C, KDM5A, AL021707.6, RHOG, GLIPR2, TRAPPC13, FAM89B, ENSG00000271680, ENSG00000258256, AC080188.1, CDC25C, TXNRD2, PGM3, DHX9, TRIM22,
CDH2, ENSG00000237854, ARHGAP18, ORC6, DENND11, NHS, GALNT4, ENSG00000229107, COL27A1, SAMM50, ZFP91, AC137894.1, BTD, ENSG00000277502, IMMP1L, WBP4, AC078846.1, RNU5E-6P, RNA5SP146, CRTC3, CAMK1D, WNK4, IRF7, ZNF721, ENSG00000271022,
LOC124902453, ENSG00000280265, AGPAT4, ZMYM5, CFAP36, RAB5A, CDC42EP4, LINC02593, AKT3, PCOTH, EXOG, NDUFA13, TPBGL, NAA16, CLTB, HIST2H2AA4, MAPK8IP1, UTP11, RP1, NKAPD1, SNORA65, AP005271.1, CAMLG, TSSC2, HEG1,
ARPP19, AL138831.2, SCML1, NR1D1, RPSAP31, POF1B, DOK1, STARD3, LXN, UBE2D3, ENSG00000213212, BLOC1S2, SELENOP, AL449423.1, MIER3, CORO1C, PRRG4, BUD13-DT, ENSG00000232412, QNG1, LINC02273, KRTAP2-4, LOC101926948, TACC1, AC106739.1,
AC099524.1, GUCD1, MRC2, DNAJC1, EIF2S1, TSG101, TMEM169, H2AC25, MAN1B1, MIR6737, ZNF790-AS1, AC026691.1, PTGES3L, PLS1, ENSG00000267938, ACSS2, ENSG00000260774, ZKSCAN5, KHDC1, HOMER2, MIR150, ENSG00000264527, ENSG00000265031, ZNF367, PRXL2A,
MBOAT2, WDR6, IQCK, PRPS2, CENPL, CDCA5, ENSG00000234393, TBC1D15, EPIC1, ELK4, CDH3, ENSG00000232098, LSM14B, ENSG00000233108, SHANK2, NIPBL, NUP93, SLC7A6, PPP1R3F, CABYR, LOC107985020, MANSC1, LINC01273, HPS6, PRDM9,
AC127537.1, ZNF56P, PIK3CA-DT, MYO5C, ENSG00000279632, RBKS, CREBZF, AC124057.1, SLC2A5, SLC7A6OS, SELENOT, AL160408.2, TRIM21, AC010336.1, LINC02210, COQ9, ENSG00000215146, SETD2, KDM3A, LINC02226, PIK3C2A, ARRB2, LOC105376060, ENSG00000281501, INKA2-AS1,
CDK4, XPOT, URM1, RNU6-885P, TACR3-AS1, TP53TG5, TRAM2, ENSG00000255641, CTBP1-DT, ENSG00000269514, IGF2BP1, LHX2, CTNS, ERVMER34-1, ENSG00000244313, MINDY1, TAL1, AUTS2, OTULIN-DT, UBE2E2, TMEM266, AL049780.2, ENSG00000229299, USP44, DOCK5,
GFOD2, ENSG00000263873, TOP3B, SMG1P1, EBF2, ENSG00000242198, CNRIP1, TFE3, UBE2Z, INSM2, CCSER1, SLC4A4, SYDE2, MACC1, ENSG00000224086, TRIO, LYN, NUMA1, PARP12, EME2, AL354919.2, AC018690.1, ZNF713, AC139530.1, COBL,
BLOC1S5-TXNDC5, RIMS3, RRAGA, ENSG00000234816, ANKRD12, CGAS, ENSG00000253893, USP30, AC073957.2, LINC00680, YIF1B, LY6K, AC100861.2, AF131216.4, EEF1AKMT3, LAMP2, AL353803.4, P2RY2, HEATR5B, POPDC2, B3GALT5-AS1, MED23, SAFB2, ZNF77, SLC49A4,
PIBF1, FBXO30, CCDC144NL, POLD1, COX14, GLTC1, MACROH2A2, SYS1-DBNDD2, AC068831.6, TMPO-AS1, AHR, AMZ2, PICK1, GPR37, AC087623.2, MIR31HG, DDX60L, KCNMB4, ZFPL1, ENSG00000233021, AC079313.2, WNT4, NDUFB4, NANOS1, PCIF1,
SLC22A20P, UBE2Q2P12, ENSG00000273612, CALN1, QKI, ITGB3BP, RING1, ZNF665, EP400, SUGT1P4-STRA6LP-CCDC180, CMTR1, BAZ2B, TNPO1, SLC71A3P, LINC00173, CHD9, PRECSIT, MEF2C, TET3, PUM1, DUSP1, KNDC1, MON1B, AL157786.1, MTDHP1,
MIR3659HG, SPACA6, PLAA, DCPH1, RNF146, MAPK15, ENSG00000267261, SLC22A4, AP000347.2, LOC101927495, ANKUB1, LNPK, TAF15, PDXK, ADGRE1, AC010205.1, ABCB6, DNMBP, PEX12, ERO1A, COL4A4, MEN1, CELF6, EXOC8, CZIB,
ADRM1, IGFBP6, HAUS3, TNFRSF10D, ANKRD63, ESPL1, ENSG00000229862, LOC105370921, DOCK3, KIFC1, ENSG00000283563, ARNT2-DT, ASS1, DUSP13B, ENSG00000272916, KRTCAP3, FYCO1, RNF170, AL034374.1, PDCD5, ENSG00000279792, BAG6, ENSG00000283151, ENSG00000259652, LINC00602,
GLUL, EIF4E3, MUC15, PTPN6, KCNT1, SLC4A8-AS1, TMEM277P, REXO2, ENSG00000279174, AC097532.2, DQX1, ENSG00000267383, RBMS1, CISD2, SNX30-DT, IFIH1, ADCY10P1, MATN1, B9D1, SGPP1, SCX, C19orf38, ZACN, BCL11B, S100P,
SLC22A15, HSPB7, CRNKL1, RNGTT, HCG18, LRRC8C, SLC25A6, SLC30A6, ENSG00000277324, ZSCAN12, MRPL4, TMEM165, BMPR2, YWHAH-AS1, CRISPLD2, MT-TH, RPL14, LRRC74B, FLYWCH1, CHST3, AL162713.1, TRAPPC2B, TAPT1-AS1, AC016773.1, AC233992.3,
LINC02848, FXYD7, DUXAP8, ENSG00000258285, IPO7, CLDN3, ESCO1, PPP2R2C, NUFIP2, HPF1, LINC02550, C18orf54, AL121906.1, NDEL1, TUBB8, LRP4-AS1, ACADS, AHCY, SELPLG, RNF14, SLC34A3, SNX7, ING3, SLC22A11, RASGEF1C,
LEO1, ENSG00000255508, COL9A2, SCAMP3, MIR3143, RRP15, MID1, COL4A5, RO60, NDUFB11, HOXA6, PTPA, RNU6-1299P, C1QTNF2, SARS1, LOC100131496, RNA5SP364, ENSG00000279396, ZNF598, CDKN2B, LOC105376944, AC005696.1, AC091133.1, HOOK1, PNKP,
RPRD1B, MUL1, CENPV, ATP11C, SCARNA2, ENSG00000279243, NOMO1, AP001107.5, NR1H2, ZNF552, MRPL2, SCYL3, C4BPB, MIR199A2, AC021188.1, MBOAT7, FAAH2, SHPRH, PDPK1, PAX9, AC121338.2, INPP5J, APRT, AF213884.3, THRB,
TBC1D8-AS1, H2BC27P, TRIM68, S100A10, NELFE, AC021242.3, ADAM8, TUBAL3, LINC02029, AC012306.2, RNU2-6P, ENSG00000268975, GBX2, COX10-DT, STARD4, ENSG00000254762, DDX21, SIGLEC10, RNF111, LINC02899, MNMIP1, SARS2, FLRT3, ULK2, LINC00528,
TSPAN9-IT1, SNORA73A, SNHG12, SNORA22B, KAZALD1, CPEB1-AS1, MBD3L1, LIMD1, LEAP2, PSMG4, GLP2R, SCARB2, YWHAZ, RNU5A-8P, Z93930.2, TNFAIP8, TEX264, SNORD95, TSPAN9, TEX2, SSRP1, TLE2, AC092757.2, FURIN, AC012485.1,
MYO9B, HSD17B1P1, AC231533.1, ENSG00000283189, SOX9, COX7C, ZNF516, NSUN5, LYPD6B, IFT70A, TMEM50B, MMP25, IL1RAPL1, BCL2, ZDHHC16, TMEM18, MACROH2A1, UXT, TOR1B, ACTN1-DT, SPRYD4, MTOR, RASA2, DYNLRB1, ITGAL,
LDLRAD4, AC087392.5, REX1BD, IZUMO4, RPS6, PRPF38A, TM7SF2, KDM7A-DT, PIGX, MBLAC2, GPN1, ADAMTS10, NFIC, ENSG00000260404, TOP6BL, TDP1, ENSG00000224988, PDE3A, PYM1, LINC02475, ENSG00000279605, TEAD1, EXOC1, ENSG00000275307, TMEM41A,
PURG, INSIG1, AP003419.3, SNORD21, PAX8, FAM110C, ANGEL1, ZC3HC1, SNORD99, SNORA71D, C1QBP, CELF2, AKAP1, ZNF765, AC074050.3, P4HA1, WFS1, GMNC, ZNF891, PCYT1B, SPCS3-AS1, ZNF674, ZNF16, RASSF3-AS1, DIDO1,
TRIM34, LOC105374088, OR5AK3P, TLCD3A, JMJD8, STAT5B, BMAL1, MROH5, ZNF747, ECI1, RNVU1-26, ITPRID2, MIR762, MIR6826, MPHOSPH9, TCF12, RBFA, HEXIM2, PPM1K-DT, ACER2, L1CAM, ARHGEF6, ENSG00000158169, BTBD19, AC022916.1,
LINC01356, CRYZL2P-SEC16B, AC068205.2, ENSG00000283138, RAB37, NLRC5, RNU6-513P, ENSG00000279430, E2F2, GATA1, EMBP1, ZNF66, GZMM, CLEC2B, ENSG00000272273, LYRM7, SNORD50B, RGS16, MYLIP, AC008937.3, SLC33A1, ATF6B, KIF27, PDGFC, ENSG00000274265,
VANGL1, ZNF326, EPC1, MIB2, ELP3, TSNARE1, PITPNM3, ZMAT5, SYNGR2, ENSG00000233098, ICMT-DT, SH3BGRL2, PEF1, RPL27A, UBE2H, GSTA4, GDPD5, SEPTIN7-DT, RAB17, AC114488.3, HAMP, TENM2, AC067750.1, FAM120B, ATG14,
MIDEAS-AS1, SZT2, CAPZA1, MACF1, EIF3B, EIF3L, LOC101927702, VPS9D1, SUPT3H, ENSG00000271980, MON2, METTL23, AC138028.6, HOXD1, AC009318.3, AGMAT, RNU6-1, SLC50A1, SNORD56, ENSG00000259826, HAUS5-DT, ENSG00000224436, ENSG00000279908, PCK2, TBC1D22A,
TRG-AS1, MBL1P, C10orf143, LINC00460, CLMN, MMP11, MAGEA8, IER2, TIMM13, LIX1L, SERINC2, ZNF274, MCF2L2, SNORD73B, JADE2, CTH, AC087190.1, OR6C71P, RAD54B, MAU2, HAGH, ZNF630, HSD17B6, HMOX1, LEMD3,
ENSG00000228340, RNU1-67P, ARRDC3, AC245052.1, AASDH, FASTKD3, TENT5D, LOC105371899, RNFT1-DT, METTL14, C8orf58, DIO1, BRINP3, RHBDD3, ENSG00000111850, ENSG00000269939, SWT1, SPTLC2, PARP16, RAP1GAP, AL139288.1, UTP3, CRACR2A, POLR1H, PCBP3,
PTOV1P1, PCYT2, MIR548AW, AC025287.2, ENSG00000259970, ZKSCAN4, ESR2, FBXO38, AL669970.2, MIR4754, APAF1, STEAP2-AS1, KLHL7, LOC124903629, GAS5, ENSG00000278217, B3GALT4, LINC01098, GAREM1, CCDC74A, RFX3, OPA3, ENSG00000261215, AC131235.3, PACSIN2,
AGO2, POLR2I, C8orf48, RPP25L, ENSG00000250770, LRRC63, MRPS34, SNORD25, TRPC4AP, DAZAP2, ENSG00000230641, ARL14, ATP6V0A4, CLDND2, MCRS1, ENSG00000225978, AC009118.3, CACNG6, FABP5, TERT, RTTN, LMNB1-DT, LMAN2, ALKBH5, TRAF4,
PALS2, AC005288.1, TAFAZZIN, CFAP263, MT-TV, DCAF1, VPS8, ALG1, ENSG00000139323, CLASP2, TMEM150B, SDHAF2, PXDC1, PARP2, LRPAP1, BNIP3, METTL1, ENSG00000259275, STK32C, PRKCA, TUBB4A, ZNF773, CALM1, SNUPN, GOLIM4,
MAPK14, ENSG00000204055, WDR45B, ENSG00000235408, TRAV36DV7, ZNF662, CAGE1, ENSG00000264920, APP-DT, ENSG00000235151, CTDP1, PPP2R1A, AP000936.1, PPP1R16B, TMED9, LOC122526780, OR52B2, CNOT10, TMEM220, MPHOSPH8, ABL2, TTLL11, DLGAP1-AS6, MTERF3, PLK2,
BZW1, TUBB4B, RABEP2, SCARNA17, BCL7C, RNA5SP283, CYB561A3, TOLLIP, CCN1, GLMP, GORAB-AS1, CFB, AC012181.1, RPSA, ZNF483, COA3, ELOVL5, PNRC1, ACOT11, MSL3, AC007620.2, USP4, ZSCAN30, TFAP4, ANKRD23,
ENSG00000267299, ENSG00000251537, ARHGEF2-AS2, PAQR9, ENSG00000259522, NEIL1, ACVR2B, SLTM, WHAMM, MXD3, PAGE1, SLF2, RNA5SP280, HOOK3, ARC, RBM48, LINC01840, PRPSAP2, AC008764.6, PPOX, AC002310.4, CDC25A, MIR6827, LINC00339, H2BC4,
ENSG00000260249, METTL4, ENSG00000267905, SEC61G, CLIC3, INPP5K, MTFR2, SLC25A10, FBXO5, ENDOD1, PAPSS2, ENSG00000225446, RHEBL1, NMT2, CCDC78, LSM14A, ENSG00000281039, ATPAF2, GCNT7, ENSG00000242242, FAM221B, MAGI3, ARB2A, NUS1, TMBIM4,
CPT1C, NDUFC2-KCTD14, IGBP1, CYTL1, SLC25A4, AP1M2, CHADL, MARVELD1, UCHL3, ENSG00000249650, RNF123, PHTF1, SDR42E1, CD83, CIAO3, ENSG00000151067, BRCC3, PPP1R10, RNA5SP319, LRRC49, TCF7L2, SDC4, RPP30, CTSA, MAGIX,
MIR6759, ENSG00000152926, ERCC8, RNU6-1238P, STPG2, SPOPL, PSMB10, ENSG00000267827, C8orf44, KCNQ1OT1, FASTKD2, LHX6, GASK1A, ENSG00000260545, AC106028.2, NAV2, ZNF462, THYN1, ENSG00000267751, FLJ13224, AC083862.2, ENSG00000253390, SOD1P3, RAI14, MRPL34,
RNA5SP483, ARF1, PDE1B, ADSL, RORA-AS1, ENSG00000224358, TTC38, NAP1L3, CD86, ZNF600, VARS1, ENSG00000279838, PLEKHH1, MIR4665, NRAV, SPTB, PCOLCE2, ULK4, WWOX, PTPN14, RNASE6, CCM2L, LOC124902769, SACK1G, AIFM2,
C1orf122, HSF4, MIR6720, RAMACL, ENSG00000272524, ENSG00000251508, ENSG00000176124, PDHA1, MATCAP1, RPL23P4, PRKACA, IL21R, ZNF214, ETV7, STARD13, BICRA-AS2, ZFY, DAP3, ENSG00000277655, FKBP1B, AL392048.1, ADAM17, RNPS1, SNF8, HOXC11,
ENTR1, FAM86HP, ANXA1, PROCA1, RALGDS, MLKL, LURAP1L, ADGRE5, LRRC58, ADAMTSL5, TAF6L, MAPK1IP1L, LTO1, ENSG00000231881, NEUID, BPTF, APIP, ENSG00000259784, ANXA5, EDN1, STRAP, G3BP1, SUGT1P4-STRA6LP, YIPF3, ADGRL1,
FSCN3, ORC1, UBASH3B, ATP6V0D1, USP43, RNU6-626P, GAS1, ENSG00000270839, SMIM30, TWNK, ZFYVE27, LOC124900208, ANXA2R-AS1, DNAJC24, MIR3613, RYR1, TP53TG1, GNB1-DT, ZZZ3, TRIM15, CHMP7, PYGO1, MIR3180-5, TNF, SMPD4BP,
TRIP4, MIR615, PSMC1, USP15, NR4A1, ENSG00000226054, SASH3, CATSPER2P1, PSPH, MAPK3, GLIS3, DYNLT2, NAGK, NCOR1, MYO5A, UBR1, MXI1, AL139412.1, THOC6, CEACAM7, MORF4L1, BID, LINC02733, ENSG00000261067, MAFA,
SPRED3, GID8, LOC124904154, FKBP3, ZNF33A, RGS19, RCN2, ACOX1, ENSG00000282996, LOC124906712, AC008993.3, ZNF230, AC004839.2, CCNB2, RBM12, ZSCAN29, ENSG00000176222, ADAMTS1, CEP192P1, SLC4A10, CLIP3, SLC19A1, ATP6V0A2, REL, ENSG00000268465,
UBR5, MCF2, WASH3P, NEDD4L, ARK2C, FRMD5, NSG2, TP53INP1, LOC101927572, UBE4B, PTCD2, MAP2K2, PFN1, AC096536.2, ENSG00000273998, HHEX, CFAP126, DERL3, TENT4B, SERP1, CAP1, MSH6, FUT1, SNRK, DLG1-AS1,
ZNF84-DT, ADM, R3HDM2-DT, ENSG00000200649, CAPN12, SECISBP2, ERLIN2, ENSG00000227959, H2AC8, ENPP3, BRD8, CDK17, ALDH3B1, AC006058.3, EIF3H, WNT7B, DTX3L, ENSG00000259322, ZNF787, ALAS1, APC, RIGI, TBX1, ZDHHC1P1, PPIG,
BDNF, VEPH1, UBAC1, ILF3-DT, ENSG00000197182, COG7, TRBV13, PSEN1, KIF1B, IRF3, GOLT1A, RPL17-C18orf32, SQLE, UBXN7-AS1, NUP155, KIAA0586, TMSB4X, AP000692.2, ENSG00000272057, PTDSS1, DBNDD1, AL365295.1, AC017083.2, IRAK4, DCP1A,
GJB2, ENSG00000243024, LIN28B, NIPSNAP3B, IL2RB, ADORA1, NKIRAS2, ENSG00000255234, MIR193BHG, MGRN1, COBLL1, MMP16, PGBD4, DHCR24, SNORD19B, PHKG1, ENSG00000246982, FKBP4, ELMOD3, RECK, MIR9-1HG, ENSG00000275515, ENSG00000232242, SELENOO, CYP1B1-AS1,
NEK3, FNTA, MSMP, AL662791.1, CHRNA1, FAUP4, THOC5, RNF151, C16orf54, C2CD2, EFCAB6-DT, RRP9, ENSG00000280414, AC131934.1, KCNIP3, TPM2, C16orf95, ZAP70, AC002094.2, MTREX, ENSG00000260342, ENSG00000227803, RAB11A, ENSG00000246877, UGDH-AS1,
SPAG8, MAP4K1-AS1, ENSG00000247324, RCC2-AS1, ASB6, POLDIP3, SHOX2, PIGB, KRAS, AC011495.3, SNORD93, ENSG00000280277, ANG, AL360270.3, DCUN1D4, MIR6792, SNAP47, CRTAP, AC079305.3, RUVBL1, PRKACB, HNRNPUL1, NOTCH3, PPP1R15A, ENSG00000253695,
ENSG00000255835, ITM2A, SH2D6, AL513165.1, ING5, TRMT112, AC093916.1, PCAT18, PI4K2B, SNORD87, RNU6-80P, CALML4, ENSG00000267147, LMF2, AC117490.2, AC245052.7, CCDC63, MIR4642, AL121890.5, LOC124904039, AC023389.1, PIK3C3, PRKCI, LOC101929408, GIGYF1,
ING4, ZNF565, SLCO4A1, NINJ1, EED, BPNT2, GFER, SCN1A, ENSG00000266988, TSPYL1, WASHC5, SH2D7, SND1, SUV39H1, AC073869.5, DPY19L2P3, ACP2, GNG11, DSP, FAM114A1, ERP29, DDX60, GRK4, ELOF1, SLC35B3,
RPS4X, SPATA32, GTF2IP12, CSAG4, SNX22, PTPN2, LOC112268270, ENSG00000260735, ZNF410, NAP1L4, UQCRFS1-DT, CDS2, TATDN3, LINC01720, FADS3, AMOTL1, ENSG00000265907, TSPYL4, HR, LINC03040, PRKCZ-AS1, MIR6779, PARP3, GUSB, EEIG2,
ENSG00000223401, SOX2-OT, HYAL3, LIMS2, ENSG00000184220, AC009237.15, ENSG00000263063, MAP3K14, NDUFS5, PRRT3-AS1, COLGALT2, ENSG00000280069, ENSG00000255236, ENSG00000253330, PPFIA2, ENSG00000266953, ENSG00000205361, DUSP10, ITFG2, CCR3, F5, TUBA3C, SLC15A3, AC009961.1, AC015802.4,
ITSN1, DOCK10, EEA1, ATF2, ENSG00000271040, ZNF182, LAMB3, MRPL33, AC051619.7, TRHR, SLC38A7, AGAP1, TPM3P9, SLX9, MYRF, AL158151.3, IDH3A, MANBAL, RBM12B-DT, AP001363.2, CHTF8, PECR, PRELID2, AC091564.2, SPECC1L,
EPN1, PROSER3, ZHX1, ZNF512, TMEM248, PBRM1, SUGT1P2, PPM1G, ENSG00000277986, NOS1AP, AL033504.1, RFPL3S, LAPTM5, LBHD1, ARL6IP1, ZNF691-DT, ATP6V0A1, RNF128, VAMP7, XTBD1, IFI27L1, AL162431.1, TMEM164, DNAJB11, EEF1A2,
BLOC1S3, LINC01270, COX5B, EIF4A3, LINC01144, LAMTOR5, ENSG00000244649, ENSG00000273270, AL035420.3, ENSG00000270781, MTMR8, MPZ, DUSP2, ENSG00000235035, IKBIP, AL137060.3, PPP1CA, TRADD, CHMP2A, ENSG00000246627, MPP3, AC123768.2, EFHB, KRR1, PPT2,
C11orf91, PNN, PPP1R1C, FCER1G, SLC26A5, TRPC1, ENSG00000251018, KLHDC1, TMEM184B, BANP, AC016257.1, SFXN4, MTHFR, PURPL, TSSK5P, ENSG00000267737, CHRNB4, UTP18, MNAT1, DMGDH, CCDC102B, COQ5, SDF4, USP40, USP7,
ENSG00000282840, TMEM69, FOS, FOXN2, GPC3, GJA3, AGL, HEIH, AC097639.1, PITX2, MEX3A, STAMBP, RAN, AP000547.3, MIR320A, SLC16A6, AC008572.1, ZDHHC5, AL627230.4, RFC1, ZC3H8, ENSG00000272921, ARHGEF7, HPDL, SEZ6L,
ENSG00000235910, RAD54L, ZNF692-DT, SMARCB1, CIB1, HBE1, NCOA7, MAPK9, LDHD, COMMD1, AL049597.2, TADA2A, WFIKKN1, NR2F2, MTRFR, CCRL2, DTX4, PIH1D2, CEMP1, HNRNPLL, CD276, SLC2A1, EIF4B, CERT1, PGAP3,
IL18, ZNF37A, WNT11, SLC25A33, ITGA3, MIR6798, MIR5195, ENSG00000235790, ACTR10, PRKD3-DT, AC110769.1, VEGFB, UNC50, ASTN2, KAT6A, ENSG00000233410, CD3E, MYO1A, TLCD4, CENPBD1P, MYLK, ENSG00000259755, LOC124901405, CSNK1D, ENSG00000274051,
ENSG00000172014, LINC02739, PRKAR2A, RUBCNL, MAGI1, LOC101928087, KRABD4, MEGF6, AKAP3, UPF3A, ZNF709, MAPKAPK5, RGMB-AS1, SKAP2, ENSG00000266907, UTP14A, TRCR1, HNRNPA3P9, ENSG00000222448, PHRF1, STX16-NPEPL1, SNAP25, ELP4, QTRT1, TUBGCP4,
POLR3GL, ENSG00000231978, SRRT, ENSG00000176700, OPA1, FARS2, AL021707.8, ACBD7, MFGE8, AHI1-DT, PPP4C, PRDM15, TAMM41, CD9, AC134349.1, ASPDH, H3C13, LRFN2, HIST1H3B, MAP2K5, ENSG00000223799, GRID1, BIN1, LOC124902280, PTPN9,
RSRC2, MTND5P30, ENSG00000271784, C6orf62, FMO4, SLC6A6, TMED3, RPRM, PDE7A, PHYH, MYH14, HTR6, ZBTB7B, NPW, CDC40, CACNA1G-AS1, ZNF248, LOC124904135, MICU1, LARGE2, RCN1, EIF3M, G2E3-AS1, ENSG00000276210, ENSG00000273155,
ZBTB3, ABRAXAS2, AC132872.2, DNAJA2, SEC23IP, SAMD12, PPP1R14C, FMNL2, ENSG00000267002, GEM, LAMC3, DKC1, CCDC188, BOLA3, MIR4519, BLOC1S1, DUSP11, ENSG00000282968, ENSG00000243479, GH2, RUFY1, CASKIN1, KLRG1, CPSF1, GOLGA4-AS1,
ZNF221, LOC105377203, U4, AC147067.1, RNF187, TSKU-AS1, GUSBP11, ENSG00000263020, RRN3P1, ENSG00000249085, LINC00667, USP3-AS1, S100A2, CENPP, PLAGL1, JMJD7-PLA2G4B, ZNF677, DEXI, BX890604.1, AL031281.2, MTUS1-DT, RNF216, PSMD2, AGA, OSBPL7,
CMC1, TRMT61B, DTNBP1, ZFP62, YY1AP1, MRPL22, IVNS1ABP, VPS54, IK, KLF4, ACP1, CHKB-DT, ENSG00000267332, ADD3, PIP4K2A, NUP35, ABHD11, PSMD14-DT, SNPH, AC009065.7, SCO1, LRIG3, PML, PIM3, SPIN4,
EXT2, SNORA9, LPCAT3, A2M-AS1, RPL7P3, POLR2J3-UPK3BL2, GAS7, KATNAL2, ZNF135, ANKRD31, BTBD2, AL137009.1, SRRD, BTN3A1, SIGIRR, AFF3, USE1, ENSG00000271888, AC026202.2, OSBP2, HHAT, ENSG00000272894, TOMM70, ENSG00000269968, RPL7,
ENSG00000259700, INO80C, CFAP74, BAZ1A, BICD2, RASGRP4, MYL9, KCTD7, RTCB, INHBA, GH1, SNORD11B, ZNF774, SLC27A1, ARF4, COL8A1, DNAAF19, ENSG00000197536, ENSG00000262304, STARD8, ENSG00000235333, DDX23, ENSG00000266086, TRA2A, UBC,
MYO3B, RHOQ, MYL5, ENSG00000213888, KATNAL1, SEPTIN9, TMEM168, TGFBR3, ZDHHC6, SNORA25, AC233992.1, TAS1R3, LINC01348, VGLL4, SMYD5, ENSG00000228015, ARPC3, TRAF6, PSME4, ENSG00000269646, RETREG3, SDC3, DDX50, AMN1-AS1, IFT54,
REEP3, AC007546.1, BAZ1A-AS1, AC002470.1, AC005339.1, SLC6A15, PAK6-AS1, ENSG00000238166, RBBP7, PXDN, ENSG00000228903, GRIN1, ENSG00000137843, MCTP2, DAB1, FSD1L, ZNF341-AS1, AL122125.1, DNAJC17, H2BC11, ENSG00000279530, SAMD4A, METTL17, NAGA, ITPKA,
HACE1, PCGF2, GYG1, CEBPE, TAF6, MTMR3, ZNF417, FOXC2, CNGB1, FGF13, ENSG00000248515, GLG1, COPB2, AC069307.1, CARNMT1, SPC24, MIR5588, ENSG00000236153, INPPL1, AC092119.3, AP001432.1, SNORA5A, ENSG00000272752, ENSG00000276141, PTENP1-AS,
ODAD3, ENSG00000214265, BAHCC1, ABI1, RPL3L, NSFL1C, ENSG00000258082, CENPK, RTF1, OS9, ANKRD10, NSL1, SNORD16, ACER3, MEF2C-AS2, EP300, WBP11, DBF4, UBE2E3, AP003717.1, ZNF443, SLC27A2, GATA5, FEV, LRMDA,
AC004156.1, ENSG00000257818, COX11, ZC3HAV1L, ZNF704, RPS2, PPEF1, ZNF420, TMCO6, HLA-DMA, DYNC2I2, IQGAP1, RAPGEF3, PKIG, DISP3, GATA6, MISP, RAD21L1, ZMAT1, GTF3C2-AS1, FAM13B, SNORD24, ENSG00000258754, ENSG00000233070, ADK,
PDCD4, TOMM7, THBS3, ZNF267, SLC33A2, RNU1-1, WIPI2, DENND2C, SLC2A6, ENSG00000279901, CLDN16, KIF12, NOC2L, ENSG00000273004, EZR, RNU6-268P, TLN1, TNIP2, AC107081.2, LCMT1-AS1, RAD52, ZNF557, TSR1, SEPTIN4-AS1, AP001107.3,
UBE2K, LIN7C, FLJ38576, CHD3, ENSG00000258704, PATL2, MMAB, FXNP2, UXT-AS1, TYW1B, SETD1A, ENSG00000247844, MIR548AL, AXL, RN7SKP276, ALDH6A1, AC125494.1, IFIT1, MAK, MIR7974, SLC49A3, ESYT1, TCFL5, AADAT, PRR5,
ENSG00000250159, CINP, EFNA4, SPAG6, ERGIC1, DNAH5, DGUOK-AS1, ENSG00000276670, RPAP1, HTRA4, SLC25A36, GLTP, EIF3D, GJC1, AL355483.1, EXOC4, ENSG00000280416, ENSG00000271335, JADE3, LINC02476, ATP6V1F, NOP14, SNORA73B, BTG3-AS1, MIR3928,
OSM, CSF1, TMC4, KLHL5, TEX22, POMZP3, FOXP4, LUCAT1, SLC28A2-AS1, TAPBP, NEK1, ENSG00000250536, PRSS3, CDC37L1, RUNDC3A, LOC124900414, ARHGEF37, MT-CO3, PIERCE1, HIGD1A, DYNLL2, BBS7-DT, EFCAB5, RAD51-AS1, AP002812.5,
TRAPPC6B, MIR3124, TMEM242, SHC1, KIRREL1, SACK1B, EDN2, ENSG00000254275, OSTC, IARS2, H4C11, RNVU1-15, MTBP, DCLRE1B, HNRNPL, FAM194C, PMEL, LEPROTL1, RPS6KB1, TUG1, TLDC2, BORCS6, IGSF11, ABCA11P, STRADB,
PGM5P3-AS1, ENSG00000276496, H1-1, GFM2, IFT88, SMG6, PDIA4, CCT6P3, PLLP, BMP8B, TMC5, ACVR2B-AS1, MIR520E, CFAP20, ATP1A1-AS1, IMPACT, ENSG00000271099, IL23A, TUBB, NBPF9, ENSG00000279227, FKBP11, PRKG1-AS1, ZKSCAN1, PRKCE,
TBC1D10C, ATAD1, CPSF7, CCDC194, HPS4, TMEM255B, RAET1E-AS1, PAIP2, MDH2, PTPN22, TRMT2A, ETNK1-DT, RHOT2, TBK1, AC005776.2, MIR146B, DYNC2H1, STRN4, RPL30, ZNF236-DT, ENSG00000268083, RAB5IF, CABP1, ANXA2, ZNF202,
ENSG00000234556, HS2ST1, PARGP1, AL589765.7, LAP3, CDC25B, LRRC56, DTX2, PPDPF, DOK5, TSSK2, FAM120A, AC106900.1, TEAD3, STK26, AC004233.2, EAF1, ARSK, ATP5PO, MXRA7, H3C7, CDH13-AS2, RBMX, ENSG00000283549, OTUB1,
FOXP1, ENSG00000269680, IFT22, RNU2-11P, RGL3, ARF3, LOC105372710, USP2, ABHD8, RNY3P11, CHST4, RPL36, ENSG00000266933, FBXO34-AS1, ENSG00000269388, ADA2, ENSG00000241073, PRKCG, KRT15, TRAPPC3, TRIM23, SEC14L4, GPKOW, ENSG00000280890, FOLR1,
CEP41, ITPKC, PRRT3, WRAP53, TMEM230, AC008875.1, CHPT1, AL132857.1, KRT18, TRIM6-TRIM34, ENSG00000260093, WASHC3, NT5E, MIR6738, SLC25A32, DNPEP, WDR90, NOP53, VPS33A, PAGR1, NOL10, ARL6IP6, MAN1A2, ZNF251, H3P21,
LETM2, CFL1P1, ENSG00000263370, LRRIQ3, ANAPC11, AC027243.2, ENSG00000226912, PAX2, IVD, VEGFA, CBX6, DDX11, XPOTP1, ZCCHC24, MIR4437, TCOF1, LMF1, GON4L, ENSG00000282836, SNORA71A, ENSG00000257906, ENSG00000281527, GALNS, ARAF, MTX3,
AC106782.5, KCNS3, MYOM3, FAM111A, AC040977.1, SLC18B1, DCTN6-DT, ZNF283, ZNF385A, YTHDF2, GNG13, AC126763.1, ZCCHC9, DIPK1A, ANKIB1, KICS2, IFI27L2, TNFSF10, PCED1B-AS1, WDR12, AC012291.2, SNORD13D, MTMR10, ENSG00000226853, MVK,
RNVU1-19, HEXIM1, TRAPPC10, SRP14-DT, ATXN1, JAK1, CYP4V2, CIMIP5, IGFBP7, ZBED11, ENSG00000268744, SKP2, ENSG00000259569, TCTA, PALM2AKAP2, ENSG00000270136, CIPC, PAX8-AS1, KIAA0930, XIST, ME3, MYLK3, RELCH, MIA, ENSG00000231567,
MRPS31, TMEM156, B3GALT6, SAP25, STX4, MOV10L1, Z98752.4, AC093010.2, ORAI3, SH3PXD2A-AS1, ENSG00000269476, HSPA12A, HEATR5A-DT, MAPKAP1, ASNS, PRRG2, MISFA, LAMTOR5-AS1, ENSG00000278013, NSRP1, VPS37A, DENND1B, CISD3, RPPH1, MBTD1,
ZFHX3-AS1, KIF21B, PABPC5, MRPS23, MIR6893, MTERF4, DOC2B, RPS2P32, ENSG00000280187, LINC01962, GLYR1, TNFRSF1A, CGB2, LOC101929494, HPS3, ENSG00000244239, ENSG00000279119, TIGD7, HS1BP3, ENSG00000225046, ENSG00000159216, LSM7, COL1A1, CTCF, ENSG00000254887,
LRRC59, RUBCN, FAM81A, ELOA, PASD1, AC093620.1, EHD2, C1orf35, ZNF213-AS1, SCNN1B, CFH, ENSG00000233999, TCEA1, IGSF3, ELF3, DZIP1L, ENSG00000213232, TMEM14B-DT, DHX32, ANKRD24, MTRR, PREP, AP001619.1, COA5, ENSG00000283023,
PPFIA2-AS2, LEPROT, TEAD4, FKBP2, LRRC57, ZDHHC1, ENSG00000259943, DNAAF4-CCPG1, TSSK3, KLF10, TCERG1, FBN1-DT, RNU6-9, DPYSL4, EDF1, STAT4-AS1, AL139246.5, SAXO3, HK1, BRD3OS, RPH3AL, LINC02076, UBA1, RUMY2, ECPAS,
CCDC92, MIR17HG, ARFGAP3, PSMD13, ALG9, ZNF529-AS1, ENSG00000251209, ANKRD36C, RBM38, AL139286.2, PARPBP, CCDC121, ZDHHC18, AD000671.3, RNVU1-21, CRYBG3, PRKAR1B, SAT1, RNF224, RPL23AP7, ATXN7L2, MADCAM1, ANGPT1, COX16, MTNAP1,
FRAT2, BIRC6, CCNYL2, GK, USP1, MAGI2, TRAPPC1, ABCB10P4, PSMB2, PPP1R7, EGR2, TBX6, NPDC1, HDAC4-AS1, PRKAR2A-AS1, FAS, SECTM1, ZNF568, APOL6, MRPS25, HAUS8, HADHA, SLC10A3, MIR5692A1, DCTN6,
ZNF692, ENSG00000229947, ENSG00000267519, MIR4435-2HG, SIK3, KTN1, MPV17, DTX2P1-UPK3BP1-PMS2P11, ENSG00000260874, ZNG1E, PPP3CB, PBX2, AC005789.1, AC131159.1, RC3H1, CHORDC1, OPN3, ZNF138, TRPV2, BCS1L, DDX24, CYP1B1, LINC02864, PRELID3B, PLPP6,
LINC01518, MIR3187, ENSG00000170919, FRMD4A, VTRNA1-2, ENSG00000230530, AL691482.3, ENSG00000227508, NKRF, ABO, MTLN, LGI4, TIPE1, AC015871.4, GPRC5A, MUS81, TRIM33, EMC2, TDRP, ENSG00000279933, GPS1, TBC1D2B, LOC102723701, PTBP1, SNORD12B,
LOC101929609, EGLN2, PHF23, TMEM191A, BX539320.1, CD2BP2, P2RX4, ZIM2, TMEM250, CUX1, ATP4A, OAF, ZNF341, VPS26B, RBPMS2, MRPS31P5, ENSG00000225760, ENSG00000236527, FAM111B, PTGFRN, ENSG00000233838, SMNDC1, MIR567, CD1A, RGMA,
PRKAR2B, ENSG00000279063, ENSG00000100101, EEF1A1, AC116021.1, ASTILCS, TPM3, GRINA, STX1B, CYP2T1P, NECTIN2, ENSG00000250634, GSKIP, PLEKHH2, HES6, RARG, ZNF783, DLX4, ENSG00000280537, AP006621.1, ENSG00000223825, USB1, RPS10P1, TNFRSF10A, LCK,
ADAMTS14, SYK, TAOK1, CD80, B3GNT8, ENSG00000234494, PSMC4, PTRH2, LINC00957, SPATA2L, HCFC1-AS1, TSC22D3, ENSG00000272269, PPID, TCEA2, GOT1, FBRS, PTPRE, HTRA3, TMEM98, LARP6, TKT, EFCAB9, ENSG00000269038, TLCD1,
RPAP2, ENSG00000182621, ENSG00000272662, LINC02381, HRK, NUDT19, TSLIG1, AC254629.1, SPINT2, GCAWKR, TFCP2L1, UBE2J1, SIRT5, RUVBL2, AC015726.2, MED12, KDM8, CENPW, ENSG00000272146, TEKTIP1, GPER1, WWC2, MIR4258, BGLAP, SMIM11P2

Factor: SUPT5H (SPT5 homolog, DSIF elongation factor subunit)
